Organism: Rattus norvegicus
Source: Gene Ontology annotations
Aspect: biological process
Evidence codes: IEA electronic annotation; ISO sequence orthology; ISS sequence or structural similarity

Genes annotated directly (6):
- Abca3 (ATP binding cassette subfamily A member 3): involved in, ISS; IEA; ISO
- Abcb4 (ATP binding cassette subfamily B member 4): involved in, ISS; ISO
- Dbi (diazepam binding inhibitor, acyl-CoA binding protein): involved in, ISO
- Pitpnm2 (phosphatidylinositol transfer protein, membrane-associated 2): involved in, IEA; ISO
- Prap1 (proline-rich acidic protein 1): involved in, ISS; IEA; ISO
- Triap1 (TP53 regulated inhibitor of apoptosis 1): involved in, IEA; ISO

Further genes annotated to more specific terms (8):
Cdc50a Faslg Apoa1 Xrcc4 Atp8a1 Apoe Abca7 Atp8a2

GO term: positive regulation of phospholipid transport
Any process that activates or increases the frequency, rate or extent of phospholipid transport.
Identifier: GO:2001140
Parent terms: is a positive regulation of lipid transport; is a regulation of phospholipid transport
Regulates: positively regulates phospholipid transport
Child terms with annotated genes: positive regulation of phospholipid translocation (6); positive regulation of phospholipid efflux (4)
